Relations of Homo sapiens PLXNA4 in curated interaction databases, through Pathway Commons

PLXNA4 interacts with CLU (BioGRID) [PMID 27378688]; CRYZL1 (IntAct/BioGRID) [PMID 28514442, 33961781]; DCT (IntAct/BioGRID) [PMID 28514442, 33961781]; DNAAF2 (IntAct/BioGRID) [PMID 26186194, 28514442]; GPM6A (BioGRID) [PMID 33961781]; HIF1AN (BioGRID) [PMID 26972000]; HTT (IntAct) [PMID 32814053]; MAPT (IntAct) [PMID 35063084]; MTX1 (BioGRID) [PMID 31536960]; NGB (BioGRID) [PMID 31405213]; NTRK1 (BioGRID) [PMID 25921289]; RNF123 (BioGRID) [PMID 29676528]; RNF149 (BioGRID) [PMID 33961781]; SGCZ (BioGRID) [PMID 33961781]; TOMM22 (BioGRID) [PMID 31536960]; TRIM67 (BioGRID) [PMID 36215168].
PLXNA4 is in a complex with FARP2 (CORUM) [PMID 16286926]; NRP1 (CORUM) [PMID 16286926]; RANBP9 (CORUM) [PMID 16672672].